Set: camp-dependent protein kinase complex
Species: Homo sapiens
Database: Harmonizome dataset GO Cellular Component Annotations 2015
Description: An enzyme complex, composed of regulatory and catalytic subunits, that catalyzes protein phosphorylation. Inactive forms of the enzyme have two regulatory chains and two catalytic chains; activation by cAMP produces two active catalytic monomers and a regulatory dimer. (Gene Ontology, GO_0005952)
Link: http://amigo.geneontology.org/amigo/term/GO:0005952
Set type: cellular component

Genes (9):
AKAP4, PRKACA, PRKACB, PRKAR1A, PRKAR1B, PRKAR2A, PRKAR2B, RAPGEF3, RAPGEF4
